# GTPBP10

Organism: Homo sapiens
Source: miEAA, NPInter precursor

microRNAs (4):
hsa-mir-122 hsa-mir-320a hsa-mir-451a hsa-mir-6807
